# ryk

Organism: Homo sapiens
Source: Harmonizome dataset GeneRIF Biological Term Annotations
Set type: biological term
Association: gene-biological term associations from literature-supported statements describing functions of genes
Measurement: association by literature curation

receptor-like tyrosine kinase. The protein encoded by this gene is an atypical member of the family of growth factor receptor protein tyrosine kinases, differing from other members at a number of conserved residues in the activation and nucleotide binding domains. This gene product belongs to a subfamily whose members do not appear to be regulated by phosphorylation in the activation segment. It has been suggested that mediation of biological activity by recruitment of a signaling-competent auxiliary protein may occur through an as yet uncharacterized mechanism. The encoded protein has a leucine-rich extracellular domain with a WIF-type Wnt binding region, a single transmembrane domain, and an intracellular tyrosine kinase domain. This protein is involved in stimulating Wnt signaling pathways such as the regulation of axon pathfinding. Alternative splicing results in multiple transcript variants encoding distinct isoforms. [provided by RefSeq, Feb 2012] (NCBI Entrez Gene Database, 6259)

Genes (6):
- EPHB3 (EPH receptor B3)
- MIB1 (MIB E3 ubiquitin protein ligase 1)
- CTNNB1 (catenin beta 1)
- EPHB2 (EPH receptor B2)
- AFDN (afadin, adherens junction formation factor)
- RYK (receptor like tyrosine kinase)
